Organism: Mus musculus
Source: Gene Ontology annotations
Aspect: cellular component
Evidence codes: IBA biological aspect of ancestor; ISO sequence orthology

Genes annotated directly (1):
- Nutf2 (nuclear transport factor 2): part of, IBA; ISO

Genes annotated directly: part of, IBA (6):
Nup35, Nup54, Nup62, Nup62cl, Nxt1, Nxt2

GO term: nuclear pore central transport channel
The central substructure of the nuclear pore complex (NPC), through which nucleocytoplasmic transport of RNAs, proteins and small molecules occurs. The central transport channel is filled with FG-nucleoporins, which form a selective barrier and provide a series of binding sites for transporter proteins. Characterized S. cerevisiae FG-nucleoporins include Nup159p, Nup145Np, Nup116p, Nup100p, Nsp1p, Nup57p, Nup49p, Nup42p, Nup53p, Nup59p/Asm4p, Nup60p and Nup1. Characterized vertebrate FG-nucleoporins include Nup214, Nup98, Nup62, Nup54, Nup58/45, NLP1, and Nup153.
Identifier: GO:0044613
Synonyms: nuclear pore central channel; nuclear pore central plug; nuclear pore transport channel
Parent terms: is a nuclear protein-containing complex; part of nuclear pore
